Organism: Homo sapiens
Source: Enrichr library lncHUB lncRNA Co-Expression
Set type: genes whose expression correlates most with the named gene across public RNA-seq samples
Resource: https://amp.pharm.mssm.edu/lnchub/

Genes (100):
- SPDYE16 (speedy/RINGO cell cycle regulator family member E16)
- TAS2R19 (taste 2 receptor member 19)
- ANKRD30A (ankyrin repeat domain 30A)
- NF1 (neurofibromin 1)
- LCOR (ligand dependent nuclear receptor corepressor)
- SPDYE1 (speedy/RINGO cell cycle regulator family member E1)
- KIAA1328 (KIAA1328)
- ZBED6 (zinc finger BED-type containing 6)
- NEBL (nebulette)
- ZNF236 (zinc finger protein 236)
- OR9A2 (olfactory receptor family 9 subfamily A member 2)
- TAS2R13 (taste 2 receptor member 13)
- GCNT7 (glucosaminyl (N-acetyl) transferase family member 7)
- BAZ2B (bromodomain adjacent to zinc finger domain 2B)
- ZNF460 (zinc finger protein 460)
- OR51I2 (olfactory receptor family 51 subfamily I member 2)
- ZNF484 (zinc finger protein 484)
- POTEI (POTE ankyrin domain family member I)
- CDR1 (cerebellar degeneration related 1)
- TAS2R50 (taste 2 receptor member 50)
- ZNF814 (zinc finger protein 814)
- SPICE1 (spindle and centriole associated protein 1)
- ANKRD36B (ankyrin repeat domain 36B)
- SPATA12 (spermatogenesis associated 12)
- ADAM20 (ADAM metallopeptidase domain 20)
- DNAH14 (dynein axonemal heavy chain 14)
- SLC9C1 (solute carrier family 9 member C1)
- ZNF678 (zinc finger protein 678)
- POU5F2 (POU domain class 5, transcription factor 2)
- HAPSTR1 (HUWE1 associated protein modifying stress responses)
- ZBTB20 (zinc finger and BTB domain containing 20)
- PBOV1 (prostate and breast cancer overexpressed 1)
- BDP1 (BDP1 general transcription factor IIIB subunit)
- ZNF417 (zinc finger protein 417)
- TAS2R3 (taste 2 receptor member 3)
- RGPD6 (RANBP2 like and GRIP domain containing 6)
- SPDYE2 (speedy/RINGO cell cycle regulator family member E2)
- ANKRD26 (ankyrin repeat domain 26)
- C11orf65 (chromosome 11 open reading frame 65)
- TAS2R4 (taste 2 receptor member 4)
- NOTCH2NLA (notch 2 N-terminal like A)
- CEP350 (centrosomal protein 350)
- KMT2C (lysine methyltransferase 2C)
- SMG1 (SMG1 nonsense mediated mRNA decay associated PI3K related kinase)
- PRSS48 (serine protease 48)
- USP17L7 (ubiquitin specific peptidase 17 like family member 7)
- USF3 (upstream transcription factor family member 3)
- GPR52 (G protein-coupled receptor 52)
- ZNF587B (zinc finger protein 587B)
- OR1L6 (olfactory receptor family 1 subfamily L member 6)
- OR5P2 (olfactory receptor family 5 subfamily P member 2)
- TNRC6B (trinucleotide repeat containing adaptor 6B)
- OCLM
- ZNF782 (zinc finger protein 782)
- MBD5 (methyl-CpG binding domain protein 5)
- ANKRD30B (ankyrin repeat domain 30B)
- PHC3 (polyhomeotic homolog 3)
- ATXN1 (ataxin 1)
- SPIN2A (spindlin family member 2A)
- TAS2R30 (taste 2 receptor member 30)
- BRWD1 (bromodomain and WD repeat domain containing 1)
- HMBOX1 (homeobox containing 1)
- ZNF407 (zinc finger protein 407)
- CCDC7 (coiled-coil domain containing 7)
- ALMS1 (ALMS1 centrosome and basal body associated protein)
- DIP2C-AS1 (DIP2C antisense RNA 1)
- RC3H1 (ring finger and CCCH-type domains 1)
- DEFB108B (defensin beta 108B)
- BIRC6 (baculoviral IAP repeat containing 6)
- ATXN7 (ataxin 7)
- MAK (male germ cell associated kinase)
- UBN2 (ubinuclein 2)
- VPS13B (vacuolar protein sorting 13 homolog B)
- INO80D (INO80 complex subunit D)
- CPLANE1 (ciliogenesis and planar polarity effector complex subunit 1)
- ARID2 (AT-rich interaction domain 2)
- BLTP1 (bridge-like lipid transfer protein family member 1)
- GARIN6 (golgi associated RAB2 interactor family member 6)
- ZBTB37 (zinc finger and BTB domain containing 37)
- GDAP2 (ganglioside induced differentiation associated protein 2)
- SPDYE5 (speedy/RINGO cell cycle regulator family member E5)
- ZNF91 (zinc finger protein 91)
- PATJ (PATJ crumbs cell polarity complex component)
- SHPRH (SNF2 histone linker PHD RING helicase)
- OR14A2 (olfactory receptor family 14 subfamily A member 2)
- ASH1L (ASH1 like histone lysine methyltransferase)
- RNF169 (ring finger protein 169)
- MYSM1 (Myb like, SWIRM and MPN domains 1)
- OR13G1 (olfactory receptor family 13 subfamily G member 1)
- OR1L4 (olfactory receptor family 1 subfamily L member 4)
- SPATA31G1 (SPATA31 subfamily G member 1)
- STH (saitohin)
- KCNRG (potassium channel regulator)
- NBPF19 (NBPF member 19)
- ANKRD36 (ankyrin repeat domain 36)
- KIAA0825 (KIAA0825)
- TAS2R31 (taste 2 receptor member 31)
- ZNF124 (zinc finger protein 124)
- ZNF717 (zinc finger protein 717)
- TYW5 (tRNA-yW synthesizing protein 5)

Gene list: SHANK2-AS1
